Gene list: Meningococcemia
Species: Homo sapiens
Database: Enrichr library Rare Diseases AutoRIF Gene Lists
Set type: genes associated with a disease
Resource: https://amp.pharm.mssm.edu/geneshot/

Genes (61):
- ACR (acrosin)
- ADAM10 (ADAM metallopeptidase domain 10)
- ADAM17 (ADAM metallopeptidase domain 17)
- ADRB2 (adrenoceptor beta 2)
- AFP (alpha fetoprotein)
- APC (APC regulator of Wnt signaling pathway)
- BAD (BCL2 associated agonist of cell death)
- BCR (BCR activator of RhoGEF and GTPase)
- BPI (bactericidal permeability increasing protein)
- BRAF (B-Raf proto-oncogene, serine/threonine kinase)
- C2 (complement C2)
- C3 (complement C3)
- C4B (complement C4B (Chido/Rodgers blood group))
- C5 (complement C5)
- C5AR1 (complement C5a receptor 1)
- C6 (complement C6)
- C7 (complement C7)
- C9 (complement C9)
- CAD (carbamoyl-phosphate synthetase 2, aspartate transcarbamylase, and dihydroorotase)
- CARS1 (cysteinyl-tRNA synthetase 1)
- CFI (complement factor I)
- CFP (complement factor properdin)
- CIC (capicua transcriptional repressor)
- CRP (C-reactive protein)
- DAP (death associated protein)
- ETHE1 (ETHE1 persulfide dioxygenase)
- FAP (fibroblast activation protein alpha)
- HEXA (hexosaminidase subunit alpha)
- HP (haptoglobin)
- ICAM1 (intercellular adhesion molecule 1)
- IL10 (interleukin 10)
- IL1A (interleukin 1 alpha)
- IL1B (interleukin 1 beta)
- KY (kyphoscoliosis peptidase)
- LAT (linker for activation of T cells)
- LIF (LIF interleukin 6 family cytokine)
- LSR (lipolysis stimulated lipoprotein receptor)
- MAL (mal, T cell differentiation protein (MAL blood group))
- MALL (mal, T cell differentiation protein like)
- MARS1 (methionyl-tRNA synthetase 1)
- MBL2 (mannose binding lectin 2)
- MCC (MCC regulator of Wnt signaling pathway)
- MME (membrane metalloendopeptidase)
- MYD88 (MYD88 innate immune signal transduction adaptor)
- NOS2 (nitric oxide synthase 2)
- PIP (prolactin induced protein)
- POLE (DNA polymerase epsilon, catalytic subunit)
- POMC (proopiomelanocortin)
- PROCR (protein C receptor)
- PTGS2 (prostaglandin-endoperoxide synthase 2)
- RAN (RAN, member RAS oncogene family)
- REN (renin)
- RHO (rhodopsin)
- SRI (sorcin)
- TLR2 (toll like receptor 2)
- TLR4 (toll like receptor 4)
- TLR5 (toll like receptor 5)
- TLR9 (toll like receptor 9)
- TNF (tumor necrosis factor)
- TPO (thyroid peroxidase)
- TTPA (alpha tocopherol transfer protein)
